Disease: Involutional Depression
Species: Homo sapiens
Database: DisGeNET, curated associations
UMLS: C0011574
Class: Mental or Behavioral Dysfunction

Associated genes (25):
- CACNA1C (calcium voltage-gated channel subunit alpha1 C): score 0.30; CTD; 1 papers
- CAT (catalase): score 0.30; CTD; 1 papers
- CRHR1 (corticotropin releasing hormone receptor 1): score 0.30; CTD; 1 papers
- EDN1 (endothelin 1): score 0.30; CTD; 1 papers
- FKBP5 (FKBP prolyl isomerase 5): score 0.30; CTD; 0 papers
- IFI6 (interferon alpha inducible protein 6): score 0.30; CTD; 1 papers
- GAD1 (glutamate decarboxylase 1): score 0.30; CTD; 1 papers
- GAD2 (glutamate decarboxylase 2): score 0.30; CTD; 1 papers
- GALR1 (galanin receptor 1): score 0.30; CTD; 1 papers
- NR4A1 (nuclear receptor subfamily 4 group A member 1): score 0.30; CTD; 1 papers
- HTR2A (5-hydroxytryptamine receptor 2A): score 0.30; CTD; 0 papers
- IL2 (interleukin 2): score 0.30; CTD; 1 papers
- MPO (myeloperoxidase): score 0.30; CTD; 1 papers
- RELN (reelin): score 0.30; CTD; 1 papers
- SLC6A4 (solute carrier family 6 member 4): score 0.30; CTD; 1 papers
- SOD2 (superoxide dismutase 2): score 0.30; CTD; 1 papers
- TAC1 (tachykinin precursor 1): score 0.30; CTD; 1 papers
- XDH (xanthine dehydrogenase): score 0.30; CTD; 1 papers
- GALR3 (galanin receptor 3): score 0.30; CTD; 1 papers
- GALR2 (galanin receptor 2): score 0.30; CTD; 1 papers
- ISG15 (ISG15 ubiquitin like modifier): score 0.30; CTD; 1 papers
- IFI44L (interferon induced protein 44 like): score 0.30; CTD; 1 papers
- GAL (galanin and GMAP prepropeptide): score 0.30; CTD; 1 papers
- TPH2 (tryptophan hydroxylase 2): score 0.30; CTD; 0 papers
- FREM3 (FRAS1 related extracellular matrix 3): score 0.30; CTD; 1 papers
